Organism: Canis lupus familiaris
Source: Gene Ontology annotations
Aspect: biological process
Evidence codes: IEA electronic annotation

Genes annotated directly (1):
- ADAM10 (ADAM metallopeptidase domain 10): involved in, IEA

GO term: epidermal growth factor receptor ligand maturation
Any process leading to the attainment of the full functional capacity of a ligand for an epidermal growth factor receptor. The ligand is functional when it can bind to and activate an epidermal growth factor receptor.
Identifier: GO:0038004
Synonyms: EGFR ligand maturation
Parent terms: is a peptide hormone processing
